# PLD6

Organism: Homo sapiens
Source: miEAA, miRTarBase mature

microRNAs (35):
- hsa-miR-6788-5p
- hsa-miR-3913-5p
- hsa-miR-3689c
- hsa-miR-6780a-5p
- hsa-miR-3689a-3p
- hsa-miR-342-3p
- hsa-miR-4667-3p
- hsa-miR-589-3p
- hsa-miR-30c-1-3p
- hsa-miR-1228-3p
- hsa-miR-4728-5p
- hsa-miR-6513-5p
- hsa-miR-4795-5p
- hsa-miR-1273h-5p
- hsa-miR-7977
- hsa-miR-383-3p
- hsa-miR-6779-5p
- hsa-miR-6867-3p
- hsa-miR-4287
- hsa-miR-30b-3p
- hsa-miR-149-3p
- hsa-miR-30c-2-3p
- hsa-miR-4469
- hsa-miR-450a-1-3p
- hsa-miR-3689b-3p
- hsa-miR-7106-5p
- hsa-miR-484
- hsa-miR-4685-3p
- hsa-miR-6883-5p
- hsa-miR-6799-5p
- hsa-miR-1470
- hsa-miR-6785-5p
- hsa-miR-887-5p
- hsa-miR-7113-3p
- hsa-miR-3122
